Organism: Rattus norvegicus
Source: Gene Ontology annotations
Aspect: biological process
Evidence codes: IEA electronic annotation; IMP mutant phenotype; ISO sequence orthology; ISS sequence or structural similarity; TAS traceable author statement

Genes annotated directly (8):
- Alox15 (arachidonate 15-lipoxygenase): involved in, TAS PMID:15123652
- Ano6 (anoctamin 6): involved in, IEA; ISO
- Clcn3 (Cl-/H+ antiporter 3): involved in, ISO
- Kcnma1 (potassium calcium-activated channel subfamily M alpha 1): acts upstream of or within, ISO | involved in, ISO
- Kcnn4 (potassium calcium-activated channel subfamily N member 4): involved in, IMP PMID:27354175
- P2rx7 (purinergic receptor P2X 7): involved in, ISO
- Shank3 (SH3 and multiple ankyrin repeat domains 3): involved in, ISS (occurs in neural cell; occurs in brain); ISO
- Trpv4 (transient receptor potential cation channel, subfamily V, member 4): involved in, ISO

GO term: negative regulation of cell volume
Any process that decreases cell volume.
Identifier: GO:0045794
Parent terms: is a cell volume homeostasis
